GDF1 (Homo sapiens): relations recorded in MSigDB transcription factor motif sets

GDF1 has its expression controlled by GCM1; HNF1A; LEF1; NF1; SMAD4; VDR.